regulation of cell cycle G1/S phase transition
Gallus gallus, Gene Ontology annotations

Any signaling pathway that modulates the activity of a cell cycle cyclin-dependent protein kinase to modulate the switch from G1 phase to S phase of the cell cycle.

Identifier: GO:1902806
Parent terms: is a regulation of cell cycle phase transition
Regulates: regulates cell cycle G1/S phase transition
Child terms with annotated genes: negative regulation of cell cycle G1/S phase transition (34); positive regulation of cell cycle G1/S phase transition (33); regulation of G1/S transition of mitotic cell cycle (67)
Aspect: biological process
Evidence codes: IEA electronic annotation

Genes annotated directly: involved in, IEA (4):
- ATP2B4 (ATPase plasma membrane Ca2+ transporting 4)
- CDKN1B (cyclin dependent kinase inhibitor 1B)
- MN1 (MN1 proto-oncogene, transcriptional regulator)
- TCIM (transcriptional and immune response regulator)

Further genes annotated to more specific terms (76):
SASS6, LSM11, SUSD2, CCND3, CCND1, CDKN2B, PPP2CA, DACT1, CDC73, RRM1, WAC, RBL2, CRLF3, SDE2, HSF1, FBXO31, STXBP4, CDK2AP2, STOX1, FAM83D, APC, RPTOR, FHL1, CCND2, CENPJ,
CPSF3, EIF4G1, PRKDC, PSME1, RRM2, CDKN1C, INHBA, PSME3, CDK7, STIL, CCNE1, APPL2, ADAM17, FAM107A, PLCB1, PTEN, BRD7, RGCC, HSF3, RDX, GPNMB, MNAT1, LSM10, E2F7, KMT2E,
RFWD3, GLI1, A0A8V0YYM3, RBL1, ADAMTS1, A0A8V0YHD2, MTBP, RPS27L, RB1, INO80, MYO16, RPA2, AMBRA1, CDKN1A, PTPN6, TBX2, KIF14, ATVR1, PAF1, ANKRD17, DCUN1D3, PLK3, PKP3, CCNH, DLG1,
FGF10
